Organism: Homo sapiens
Source: DisGeNET, all sources
Class: Neoplastic Process

Score 0.3 or more (6):
CDH1, AGTR2, MYH9, PPP1R12B, STAT5A, TP53BP2

Score 0.1 to 0.3 (1):
AGTR1

Score below 0.1, mostly text-mined (59):
ERBB2, ESR1, PIK3CA, BRCA1, CTNNB1, FGFR1, LMNA, CCL27, JAG1, NR0B1, ALOX15, AR, CASP3, CD6, CD34, CDKN2A, CLDN4, GATA3, HTC2, IDH1, KRT5, MKI67, MMP9, MMP11, MPZ,
MUC1, MUC2, MUC5AC, MYB, MYC, NFIB, NKX3-1, NOTCH1, NTRK3, PGR, ABCB1, PLAUR, PMP22, PTGS2, PYGM, S100A7, TXN, UPK2, VEGFA, VWF, AKAP4, WWP1, CHEK2, GABARAP, TBC1D9,
SULT4A1, CD274, EGFL7, MIB1, MIEN1, PLEKHA7, CITED4, MIR155, H3P10

Disease: Carcinoma, Lobular
UMLS: C0206692
